Organism: Macaca mulatta
Source: Gene Ontology annotations
Aspect: biological process
Evidence codes: IBA biological aspect of ancestor; IEA electronic annotation

Genes annotated directly (2):
- F6TSW2: involved in, IBA
- SPAST (spastin): involved in, IEA

GO term: mitotic spindle disassembly
The controlled breakdown of the spindle during a mitotic cell cycle.
Identifier: GO:0051228
Synonyms: mitotic spindle breakdown; mitotic spindle catabolism; mitotic spindle degradation; spindle breakdown during mitosis; spindle degradation during mitosis; spindle disassembly during mitosis
Parent terms: is a mitotic spindle organization; is a spindle disassembly
